Relations of Homo sapiens PRAMEF12 in curated interaction databases, through Pathway Commons

PRAMEF12 interacts with CUL2 (BioGRID) [PMID 33961781]; HSPA8 (BioGRID) [PMID 33961781]; MAD1L1 (BioGRID) [PMID 33961781]; PRAMEF8 (BioGRID) [PMID 33961781].